anovaginal fistula
Mus musculus, Mouse Genome Informatics, Mammalian Phenotype annotations of single-gene genotypes

an abnormal anatomical passage that connects the anal canal and the vagina

Identifier: MP:0009098
Synonyms: ano-vaginal fistula
Parent terms: is a abnormal vagina morphology; is a abnormal anal canal morphology

Genes whose perturbation gives this phenotype (1):
- Sall4 (spalt like transcription factor 4): Sall4<tm1Brd>/Sall4<+> PMID:17216607
